tbx-2 (T-box protein 2)
Caenorhabditis elegans, TFLink, small- and large-scale evidence

Targets (1583):
gpx-5 drr-2 pals-22 atf-7 mcm-7 rnr-1 rpa-2 eif-1.A nhr-206 sam-4 cnp-3 nac-3 col-71 bcat-1 spg-7 pfd-6 usip-1 hrpf-1 tomm-20 rpl-14 unc-80 agl-1 exos-9 vps-51 rfl-1
mrpl-17 xnd-1 knl-3 nmt-1 polh-1 uggt-1 rpl-32 cyn-3 cox-6A ifet-1 set-4 npp-12 rps-15A npp-15 plrg-1 mys-1 rbbp-5 aak-2 vpr-1 xpo-2 mpdu-1 orc-5 pbo-6 nhr-66 ifbp-1
cdk-5 ztf-7 rpl-12 cct-6 ttll-4 pcrg-1 jmjc-1 rpl-36 mrpl-55 kgb-1 mrs-2 unc-40 nog-1 gcy-33 pph-4.1 nhr-78 mrpl-37 pha-2 gtsf-1 his-35 gcc-1 attf-2 rps-10 cacn-1 spn-4
tag-65 hpr-9 rpl-38 ergi-3 oga-1 ints-4 cogc-4 ttc-7 atad-3 kin-3 nmad-1 pqn-87 atf-4 lmtr-3 eif-3.G imb-1 hst-2 W01C8.5 apm-1 trpp-9 cdgs-1 thoc-5 cox-6B nhr-57 bli-6
srh-16 klp-15 nhr-34 pabp-2 edc-4 atx-2 zyg-1 rpac-19 nhr-50 eef-1B.2 wah-1 lpd-3 unc-42 col-2 eat-6 srpa-68 ric-19 gob-1 abcf-2 ndx-6 tba-2 npp-22 tram-1 haf-6 hsp-60
nhr-65 cdo-1 unc-50 his-4 ctf-4 rbg-1 act-3 emc-6 sre-23 trm-1 arx-6 cup-14 fnta-1 snr-2 mrpl-28 ufd-3 gcn-1 slc-25A32 sftb-1 haf-3 jmjd-4 uba-5 eif-3.B sucl-1 rsp-7
mec-6 sta-2 cJTB-like pfd-1 sftb-2 spds-1 rpn-2 dnj-22 alg-1 smu-1 hira-1 aqp-10 ift-43 kvs-3 wdr-60 tsn-1 tlp-1 npp-2 air-2 spc-1 cap-2 panl-3 hsr-9 ceh-38 mdt-18
acs-21 ire-1 rae-1 hda-11 dpy-26 prp-8 kin-1 nos-3 zipt-9 pix-1 rgr-1 crt-1 dnj-13 col-117 rsu-1 sod-1 gst-7 har-1 tag-322 skih-2 tbx-2 dhs-2 fubl-2 ife-2 nhr-56
jtr-1 hmg-1.2 snb-1 dagl-2 aly-2 frm-10 patr-1 ttc-36 twk-43 vps-33.1 lig-4 vha-15 nra-2 lem-3 sop-2 vab-10 smc-5 let-70 hsp-110 enu-3.1 eif-2Bbeta vps-32.1 figl-1 eat-16 phf-14
ccch-3 ndc-80 vhp-1 ran-1 cogc-2 lin-46 rpl-41.2 attf-3 madf-8 smg-2 ehbp-1 micu-1 gmps-1 lec-1 ttc-4 gly-7 cav-2 srh-76 immt-1 arx-3 algn-5 par-2 ave-1 nrde-4 rsp-6
cpg-8 htz-1 set-26 syd-2 paqr-1 orc-3 spd-1 coa-3 dnj-7 lir-3 rib-2 psf-1 dot-1.1 lin-35 rpl-9 erfa-1 algn-14 nspe-8 ran-4 ran-5 col-8 tufm-1 eif-3.J eif-2gamma gbf-1
rbm-3.2 sdc-2 fib-1 sec-61.A snx-3 tufm-2 lin-40 nduf-7 vps-45 arrd-19 his-1 set-2 madf-11 taf-12 mrpl-1 mek-5 urm-1 calf-1 impt-1 exos-8 nlp-31 madf-10 peb-1 nurf-1 sld-2
rpl-3 ekl-4 aakb-2 pdp-1 sop-3 rpl-37A srh-2 pptr-2 pbs-2 ced-5 unc-37 mogs-1 act-2 chmp-7 lrk-1 chd-7 vnut-1 sams-3 glit-1 ints-9 ubxn-6 nhr-135 aha-1 eef-1G sup-35
cdk-1 kin-29 ubr-4 mev-1 rps-12 rps-24 nol-58 mrps-21 nhr-21 ekl-5 mboa-7 scpl-3 gly-5 emb-1 gpa-7 mdt-1.2 hrpu-2 nkb-3 egl-30 tbc-1 fahd-1 ags-3 ufbp-1 rps-27 nep-26
sup-9 vps-20 praf-3 tgn-38 eif-3.H srh-269 cki-2 dnj-28 trm-2A ftt-2 ego-2 mrpl-35 col-167 orc-1 lin-45 fbxb-85 nucb-1 col-166 ztf-17 sec-61.G sftd-3 metl-2 SRP54 plc-4 rps-28
ima-2 rpl-31 sir-2.2 flcn-1 let-630 arf-6 mrpl-15 nhr-42 rsp-1 gpb-2 cgh-1 rps-21 rnh-2 sas-6 jmjd-1.2 rpl-19 cdk-4 iff-1 ncs-2 pdi-3 sms-2 rme-6 dpy-30 glr-6 mbf-1
ipla-2 unc-36 mig-22 cox-5A rcor-1 timm-23 rga-8 mars-1 tir-1 gpap-1 rnf-1 prp-19 daf-3 ints-2 swsn-1 mrps-24 pkg-2 flp-23 tmem-131 ceh-39 zyg-11 pole-4 tnt-2 hxk-3 rars-1
thoc-7 gsp-2 mlc-2 atg9 pghm-1 cbp-1 rbm-3.1 nuaf-1 his-2 tag-266 pqn-20 phb-1 coel-1 rfp-1 cdc-48.1 apb-1 wve-1 daf-15 pas-3 chaf-2 stdh-4 ltd-1 vps-24 clsp-1 fipp-1
trr-1 pbs-1 ldp-1 tmed-10 pqn-42 sgt-1 nap-1 lem-4 rpl-11.2 ubc-12 ekl-1 mdf-2 dsh-2 jhdm-1 osgl-1 mbk-2 brc-1 lmd-2 pph-5 dnc-3 lpd-7 tbc-14 fkh-7 rps-18 klp-18
ceclc-5 hsp-6 scc-1 tag-353 cyc-1 akt-2 ivns-1 teg-4 daf-19 tftc-1 ucr-2.1 mut-15 cox-4 tag-281 nhr-119 bud-31 act-1 gfm-1 disl-2 gst-20 mrpl-39 pas-1 hyls-1 rpt-2 hlh-11
rps-4 exoc-7 iff-2 fkb-1 chin-1 rpb-10 rps-5 lron-10 C51G7.5 mcrs-1 akap-1 bet-2 pah-1 tag-340 epg-8 rnp-2 immp-1 nape-1 gna-1 sip-1 lpd-9 nhr-68 sur-2 sas-4 atp-5
metl-1 mafr-1 ima-1 got-1.2 nlp-34 eor-2 ndk-1 rde-8 dlk-1 ama-1 snt-4 vwa-8 mdt-6 mef-2 pde-12 nath-10 smo-1 pab-1 aco-2 emb-4 rpb-12 abtm-1 btbd-10 ubc-18 rpl-18
sep-1 wwp-1 gly-9 akap-17A idh-2 tcab-1 rpl-21 erfa-3 cee-1 mel-46 sto-4 tsp-21 atg-16.1 atp-2 erm-1 swsn-3 nmat-2 bra-1 rbf-1 lin-23 fkb-6 hat-1 thoc-3 hmgs-1 rpl-23A.2
nduf-9 arid-1 rbm-28 cnnm-2 bag-1 rbg-3 pfd-5 rpl-35 gtbp-1 epn-1 lin-66 lsd-1 cdt-1 aps-3 bir-1 hmg-20 cpt-2 supr-1 lnp-1 dph-2 calu-2 pig-1 dcp-66 eif-3.C rpt-1
tag-280 his-41 his-24 slc-30A9 fubl-1 abce-1 mrps-16 rfc-2 imb-3 smgl-2 sas-5 dcn-1 vha-9 rrsr-1 rpl-29 cnb-1 teg-1 eif-3.I cyk-3 umps-1 enpl-1 tos-1 spcs-2 txdc-9 daf-18
rpl-30 lact-9 epg-7 rpl-23 prcc-1 rpl-15 kars-1 nstp-10 ogt-1 sec-61.B gap-3 wip-1 nhr-142 eif-3.E ttr-27 hcp-3 uggt-2 pigx-1 ska-1 ppm-2 rbm-39 tin-9.1 cyn-10 lst-6 pir-1
pfd-3 ucr-2.2 him-17 nhr-49 dnc-1 nhr-255 rab-18 mrps-17 daf-10 lst-5 math-33 nhr-3 dhs-11 simr-1 aka-1 ostf-4 dscc-1 unc-16 sqv-6 rpl-26 trap-3 ssb-1 pqbp-1.1 hint-3 rpn-5
eel-1 mcu-1 cct-5 sws-1 fars-1 ekl-6 pkc-3 cnk-1 rheb-1 col-185 ets-6 eif-2Bdelta eftu-2 hel-1 cec-3 rpl-22 rpl-17 ubxn-2 mif-4 fat-3 rps-3 gad-1 xpa-1 mpz-3 rab-3
puf-9 isw-1 gex-3 efr-3 mre-11 rps-14 adr-1 mrpl-49 icd-2 rbc-2 mex-1 gpc-2 alh-9 aco-1 ints-8 farl-11 ears-2 tag-342 pck-2 hpo-29 amph-1 col-72 gln-3 rpl-8 unc-115
cpsf-2 nars-1 copb-2 rrf-3 zip-4 wht-3 kin-14 mrpl-12 egg-5 phf-10 nfya-1 sec-24.1 rpn-9 snr-1 dyf-3 mcd-1 ipla-6 rps-15 rrf-2 scc-2 mppb-1 pdhb-1 pfd-4 gsa-1 pas-4
ttx-7 ddx-17 pld-1 nhr-97 tag-294 npp-5 symk-1 aip-1 rpl-10L vps-37 Y74C10AM.1 sly-1 dlst-1 ubc-9 gmn-1 vha-13 lcmt-1 tag-72 vps-28 tag-124 dna-2 wee-1.3 nuo-1 ints-5 ccar-1
rpt-3 rab-11.1 dhhc-9 kat-1 natc-1 vps-33.2 rund-1 ubxn-3 rpl-24 cest-24 mrps-28 gst-5 fbxc-44 wapl-1 snpn-1 btf-1 cebp-1 scyl-1 mrps-31 pdhk-2 col-157 dog-1 hlh-30 mrps-7 egli-1
eea-1 twk-5 sax-7 rbm-5 snr-6 sti-1 sor-3 hpo-9 rps-6 rab-7 try-3 cfim-1 rps-25 fbxb-88 rps-3A pak-2 nhl-2 rbg-2 pph-4.2 psf-2 rom-4 smcr-8 rbm-7 nsun-5 rps-13
sar-1 rsa-2 csc-1 asd-2 dnj-19 vps-25 gmeb-1 apt-9 trap-1 coq-5 tag-77 atg-18 ccnk-1 xrep-4 daf-16 copg-1 kbp-3 aps-2 ppgn-1 pms-2 algn-13 san-1 tbb-1 wdr-46 vps-4
rps-29 mrps-35 dnj-11 asic-2 grl-11 dpy-22 snr-3 str-176 eef-2 pigb-1 unc-69 szy-20 nspc-17 nhr-32 atm-1 smu-2 dpy-23 mog-3 agef-1 lin-28 ubl-5 tmbi-4 mig-38 zfp-1 shc-1
mask-1 tre-1 mix-1 rde-10 aakg-5 swt-4 algn-6 tatn-1 cel-1 tbc-18 srh-17 snt-2 gst-42 mab-5 rpl-5 rps-27A chk-1 tra-4 pbrm-1 mrps-25 cct-1 nol-56 nrd-1 kle-2 top-2
tfg-1 lin-54 tbck-1 duo-3 sma-2 knl-1 phb-2 pdi-6 hach-1 tcer-1 rsd-3 rpt-4 nrde-2 dhhc-4 uri-1 aman-2 rpb-8 acy-3 ppm-1.G nhr-7 lem-2 gsr-1 nfi-1 smc-4 nlp-28
ins-39 tin-9.2 nlp-4 pfs-2 rsa-1 tent-5 mif-3 ruvb-1 rict-1 aqp-2 fan-1 unc-85 mrpl-9 ubh-4 tag-267 him-10 emb-27 spe-39 unc-94 mig-5 baf-1 usp-3 dao-5 zyg-8 jnk-1
dip-2 srd-4 clu-1 ech-5 ufd-2 gfi-3 fbxc-23 coh-1 ubq-2 ast-1 sec-5 moag-4 acs-4 pvf-1 cebp-2 gbh-2 nhr-35 set-16 cct-2 spd-2 pqn-41 gcna-1 ntl-2.1 atp-1 mib-1
frg-1 rps-17 ugt-13 dhhc-10 reps-1 cic-1 cdk-9 sys-1 ari-1.4 hsp-3 dhs-9 suco-1 zip-1 pole-1 spk-1 rga-4 rpn-13 rsp-5 mtss-1 hsp-1 sdc-1 lin-5 rpl-7A mtm-5 arp-11
aipl-1 unc-108 mpz-5 misc-1 mel-26 clec-53 cdc-14 mcm-2 pqn-80 rpsa-1 zoo-1 polq-1 rme-4 ppfr-1 gss-1 exos-2 tkt-1 rpb-3 abhd-12 ufm-1 rpy-1 ugt-20 glo-4 fem-2 mlc-5
hrpu-1 mans-3 malt-1 cyn-7 mog-4 hinf-1 fkb-2 nhr-228 cpf-1 rpl-28 vig-1 rpl-35A ech-6 sax-2 eef-1B.1 hrpk-1 ruvb-2 lbp-4 swsn-6 srr-10 knl-2 dnsn-1 rfc-4 hyl-2 fau-1
sym-3 cnt-1 agt-2 sdz-1 rad-51 ubc-7 rpl-18A kbp-4 tipn-1 cdt-2 clip-1 pcmd-1 lin-49 ccz-1 czw-1 lin-36 vps-60 sqv-4 sma-9 syf-2 col-63 ddp-1 hip-1 nxf-1 dpm-3
clp-4 aat-3 idhb-1 eif-2Bgamma frpr-14 hda-6 mes-6 ragc-1 cra-1 dpy-27 seip-1 vdac-1 nhr-48 spat-2 rpoa-12 nhr-256 hrg-1 cyk-4 tag-123 ile-2 taf-7.2 unc-14 csb-1 rsp-2 srh-89
gei-6 mff-2 lfi-1 nuo-2 mtcu-2 tbg-1 asd-1 apa-2 mes-2 phat-6 mrpl-20 tub-2 clec-87 hpr-17 eaf-1 tyr-3 drp-1 npp-20 tasp-1 cdc-6 zip-2 cec-5 rnf-121 vbh-1 npp-19
npp-10 mdt-19 app-1 fzo-1 rpl-4 natb-1 sec-16A.2 cox-10 rnp-6 pinn-1 his-3 smcl-1 aps-1 cct-8 pus-1 clh-5 erh-1 lin-9 ubr-5 icd-1 rpl-36A ess-2 sqd-1 fah-1 unc-59
mrck-1 unc-76 spe-17 gst-27 mics-1 ugt-49 rec-1 larp-1 cct-7 clic-1 rpt-6 rpb-7 hrpf-2 vha-16 pbs-7 efl-1 let-858 ints-11 par-5 nspf-1 mak-2 gut-2 lsm-1 acdh-13 epg-6
arv-1 strm-1 nduf-6 gpr-2 cul-3 rab-39 ced-11 nhr-182 rom-5 ajm-1 vha-12 acs-19 snu-66 nsun-1 hrpa-1 fust-1 sec-12 bath-38 otub-2 cogc-3 ska-3 rbd-1 pbs-3 mtm-3 ldh-1
eif-1 nsf-1 bmy-1 nhr-1 bir-2 sdha-1 piit-1 wrb-1 lron-8 dnj-10 acin-1 fipr-17 snf-11 sars-2 copd-1 sym-4 romo-1 hcp-6 wdr-23 tpa-1 dhs-1 npp-16 rbm-12 nifk-1 ubxn-1
ddx-15 cisd-3.2 klc-1 cku-80 kup-1 hxk-2 npp-8 lgg-1 ify-1 rde-2 zwl-1 mcm-10 jun-1 lin-7 rpl-39 atfs-1 rbm-25 fce-2 spas-1 pdr-1 snrp-40.1 utp-20 rtfo-1 cpz-2 wdr-5.3
nbet-1 nhr-237 rps-23 tofu-1 plp-2 clec-104 lep-2 npp-14 lin-61 trap-2 snr-4 ahsa-1 pola-1 mrpl-40 cup-5 spr-2 hst-6 tin-13 hex-3 eif-3.D mup-4 lin-15B pqn-21 wts-1 rpl-13
tost-1 smg-8 cyp-33C8 got-2.2 slc-25A42 usp-14 glb-18 klp-19 ikb-1 sel-9 larp-5 mlk-1 hrpr-1 rps-8 alg-5 lev-9 tiar-1 csn-1 myrf-1 dhhc-7 bcl-7 iscu-1 nhr-47 arx-7 cyb-1
mdt-26 nefr-1 rpn-3 vha-1 uev-1 pmk-2 copz-1 ash-2 rsp-8 madf-9 ran-3 asg-2 bath-36 tomm-7 eif-6 hil-7 cash-1 chch-3 ric-4 ttc-37 mdt-8 mrpl-18 syx-5 ntl-11 tim-1
rpl-42 hpo-18 rig-1 cogc-8 fbxa-3 atf-6 nol-10 adm-4 dhhc-14 smc-3 cest-5.1 hmg-6 timm-17B.1 his-48 pash-1 slrp-1 ain-1 vha-19 zipt-1 mup-2 dbt-1 pch-2 taf-11.3 col-38 ubc-6
miz-1 emb-5 serp-1.1 ubql-1 cpn-3 spd-5 ugtp-1 cept-2 cap-1 nola-3 sri-5 atg-9 wrm-1 dnj-14 bub-1 spe-48 nfyc-1 rps-20 pcf-11 prpf-4 mrpl-47 wdr-5.2 rpl-7 dvc-1 mans-1
epc-1 sqv-3 lis-1 sel-10 aspm-1 spr-4 ptrn-1 rps-19 elb-1 cyl-1 mekk-3 xpo-3 cdk-11.2 set-21 unc-112 npp-7 dhs-25 taf-6.2 ztf-3 mrt-2 mccc-1 mdt-22 mcm-4 lin-53 pqn-51
pab-2 abhd-5.2 kbp-1 rsr-1 cul-4 vps-39 nac-1 nol-14 cye-1 marb-1 trpp-10 flp-33 swp-1 dnj-9 uba-2 aakg-4 lin-39 fem-1 lin-38 nas-10 mom-1 nasp-2 rde-4 hil-3 mrpl-45
sod-4 perm-3 taf-3 mau-2 rbx-1 abcf-3 cids-2 cpsf-1 fum-1 phm-2 calu-1 rpb-11 dad-1 ucr-1 mei-1 ant-1.1 ints-1 sax-1 txt-14 atg-16.2 ifg-1 pho-11 rad-23 egl-21 lpd-6
cup-2 C51G7.1 rpn-11 sec-3 pen-2 emr-1 unc-60 selt-1.1 asb-2 sec-15 sfxn-1.2 abhd-11.2 mtm-9 ippk-1 gly-13 pisy-1 nhr-87 clpp-1 ost-1 mrg-1 lsy-13 din-1 crh-1 git-1 acl-6
pcaf-1 kel-3 apg-1 cpz-1 cdk-7 mdh-2 drap-1 lec-4 sco-1 gbas-1 nfx-1 lin-59 smr-1 lpd-2 unc-33 unc-11 dnc-2 mesp-1 spat-1 rpl-6 snx-13 exos-4.1 eef-1A.1 coa-4 sds-22
dhhc-1 rde-3 rack-1 fubl-3 lsm-7 rpn-12 vars-1 atp-3 npp-13 npp-6 manf-1 cox-5B rab-5 exos-3 try-5 usp-39 pro-3 cox-14 cls-2 cdk-12 mrpl-23 cpf-2 gcn-2 mlc-1 ehs-1
pif-1 rsl-24D1 taf-10 isy-1 npp-23 unc-52 fbxa-90 cyc-2.1 pafo-1 FKBP-2 hsp-90 rtcb-1 anmt-3 gei-14 cyp-13A5 rbr-2 ppk-3 idha-1 phf-34 cyn-1 npp-3 tpp-2 nhr-105 pcn-1 ugt-8
maa-1 ppm-1.A vha-8 mrp-2 rsp-3 fbxc-19 taf-8 paa-1 evl-14 imp-2 sta-1 mdf-1 cyn-4 rad-54.L rps-9 ccdc-47 phip-1 bath-42 eas-1 cwc-15 cdc-73 dld-1 fbp-1 ech-2 krr-1
elpc-2 dli-1 athp-1 slc-36.4 gdh-1 klp-11 ikke-1 ift-81
